Organism: Homo sapiens
Source: Enrichr library Orphanet Augmented 2021
Set type: genes associated with a disease
Resource: http://www.orphadata.org/

Genes (100):
IL36RN, LCE1E, LCE5A, CARD18, PGLYRP4, RPTN, LGALS7, FRG2HP, CALML3, DSG1, LGALS7B, LCE1B, MT4, KRT6B, SPRR4, KRT2, CNFN, SERPINB13, GLTP, ALOX12B, LCE1F, KRT72, FAM25C, SPRR1A, LIPN,
CALML5, LCE1A, LCE4A, KRT77, LIPK, SPRR1B, CYP4F22, KRT74, S100A7, IL38, LCE2A, IVL, AADACL2, SBSN, TGM3, SERPINA12, PGLYRP3, LCE2C, KPRP, KPLCE, SPRR2E, CAPNS2, LCE3D, LORICRIN, LCE6A,
SACK1C, SLC39A2, KRT5, SPRR2G, CLIC3, FOXN1, FAM25A, DSC1, KRT14, LCE1D, CDSN, LCE1C, LYPD3, PLA2G4E, SDR9C7, ACER1, SPRR2D, FAM25G, KRT6C, AQP3, TMEM79, FLG2, CERS3, RNASE7, LCE2D,
LTB4R, IL37, NEU2, LIPM, KLK9, WFDC5, LCE2B, SERPINB12, KRT73, SLURP1, KRT79, KCNK7, SPRR2B, BPIFC, LY6D, CRCT1, KRT78, FAM25BP, KRT1, LCE3E, KRTDAP, LY6G6C, CSTA, KRT10, ASPRV1

Gene set: Annular epidermolytic ichthyosis ORPHA:281139
